Disease: oncocytic carcinoma of the thyroid
Species: Xenopus laevis
Database: Alliance of Genome Resources disease annotations
Description: A thyroid gland follicular carcinoma that is characterized by the presence of large cells with eosinophilic granular cytoplasm and pleomorphic nuclei with prominent, eosinophilic nucleoli.
Identifier: DOID:8161
Synonyms: follicular thyroid cancer, Hurthle cell type; Hurthle cell carcinoma of the thyroid; Hurthle cell thyroid neoplasia; oncocytic (Hurthle-cell) carcinoma; thyroid gland Hurthle cell carcinoma; thyroid gland oncocytic carcinoma
Parent terms: is a follicular thyroid carcinoma
Evidence codes: IEA electronic annotation

Associated genes (3):
- cbx7.L (chromobox 7 L homeolog): marker via orthology, IEA based on CBX7 (Hsa)
- cbx7.S (chromobox 7 S homeolog): marker via orthology, IEA based on CBX7 (Hsa)
- ndufa13.L (NADH:ubiquinone oxidoreductase subunit A13 L homeolog): implicated via orthology, IEA based on NDUFA13 (Hsa)
